response to host
Homo sapiens, Harmonizome dataset GO Biological Process Annotations 2015

Any process that results in a change in state or activity of the symbiont or its cell (in terms of movement, secretion, enzyme production, gene expression, etc.) as a result of detecting molecules of its host organism. The host is defined as the larger of the organisms involved in a symbiotic interaction. (Gene Ontology, GO_0075136)

Link: http://amigo.geneontology.org/amigo/term/GO:0075136
Set type: biological process

Genes (8):
GUCY1A1, TUSC2, EIF2AK2, SMAD3, TLR2, SLC25A6, LTF, TGFB1
